# Neoplasms, Second Primary

Organism: Homo sapiens
Source: Enrichr library DisGeNET
Set type: genes associated with a disease
Resource: https://www.disgenet.org

Genes (22):
BAP1, BRCA1, CHEK2, CSF3, DAPK1, DLL1, ERCC2, GSTM1, KMT2A, MTHFR, NBN, PML, PRDM1, PSMB6, PTGS2, RAD9A, RARA, RB1, RTEL1, TP53, XRCC3, YY1
